Organism: Homo sapiens
Source: Harmonizome dataset ClinVar Gene-Phenotype Associations 2025
Set type: phenotype
Association: gene-phenotype associations by crowd-sourced curation
Measurement: genetic association by literature curation

Genes (11):
B9D2 CC2D2A IFT81 KATNIP OFD1 RPGRIP1L TBC1D32 TCTN3 TMEM231 TMEM67 ZNF423

Gene list: Ciliopathy
Conditions caused by abnormal CILIA movement in the body, usually causing KARTAGENER SYNDROME, chronic respiratory disorders, chronic SINUSITIS, and chronic OTITIS. Abnormal ciliary beating is likely due to defects in any of the 200 plus ciliary proteins, such as missing motor enzyme DYNEIN arms. (Experimental Factor Ontology, EFO_0003900)
Link: https://www.ncbi.nlm.nih.gov/medgen/C0020635
